Set: Seminoma
Species: Homo sapiens
Database: Enrichr library Rare Diseases GeneRIF Gene Lists
Set type: genes associated with a disease
Resource: https://www.ncbi.nlm.nih.gov/gene/about-generif

Genes (236):
ABCB1, AFP, AKAP12, AKR1E2, AKT3, ALPP, APAF1, APC, AR, ART3, AURKA, AURKB, AURKC, AZF1, BAG3, BAX, BCL2, BGN, BIRC7, BRAF, BSG, C1QBP, CA9, CCDC6, CCND2,
CCNE1, CD274, CD47, CDC20, CDH1, CDKN1A, CDKN1B, CDX2, CGB3, CLU, CNTNAP3, COMT, CRIPTO, CTAG1B, CXCL12, CXCR4, CYP17A1, CYP19A1, CYP1A1, CYP1A2, CYP1B1, CYP2C8, CYP2C9, CYP2J2, CYP3A5,
CYP3A7, DAD1P1, DDX1, DDX3Y, DDX4, DHH, DHX9, DIABLO, DICER1, DMRT1, DNMT1, DNMT3A, DNMT3B, DVL1, DVL2, E2F1, EGFR, ENTPD5, EPHX2, ERCC1, ERCC4, ERVK-6, ESR1, ESR2, ETNK1,
ETV4, FANCD2, FAS, FASLG, FASN, FBN1, FGFR3, FRZB, FSHR, GCNT1, GDF3, GFRA1, GHRL, GHSR, GJA1, GPER1, GRB7, H1-4, HAVCR1, HDAC1, HDAC2, HDAC3, HDAC9, HENMT1, HFE,
HIF1A, HLA-DQA1, HLA-DQB1, HLA-DRB1, HLA-G, HMGA1, HMMR, HRAS, HSD17B1, HSD17B4, HSPH1, HTRA2, IFNGR2, IGF1, IGF1R, IGF2, IGFALS, IL10, ING1, INHA, INHBA, KAT2A, KCNE1, KCNQ1, KDM1A,
KIF3B, KIT, KITLG, KLF4, KRAS, L1TD1, LDHAP1, LGALS3BP, LHCGR, LIN28A, LIPG, LOC105377310, LPL, LTA, LUZP4, MAGEC2, MCFD2, MIR142, MIR199A1, MIR199A2, MIR34B, MIR371A, MLH1, MME, MOK,
MSH2, MTOR, NANOG, NLRP7, NODAL, NPY1R, NPY2R, NR2C2, NR5A1, NRAS, NRM, PARP1, PAX2, PAX8, PDPN, PIWIL1, PIWIL2, PLAU, PLAUR, PLK1, POLG, POU2AF1, POU5F1, PRAME, PRDM1,
PRMT5, PROK1, PROM1, PRSS50, PTEN, PTPN23, PTTG1, RAD9A, RALA, RALB, RASSF1, RB1, REG1A, RET, RNF20, RNF40, ROR2, RUNX1, SALL4, SDHD, SERPINE2, SFRP1, SIRT3, SLC22A3, SLC2A3,
SLC5A5, SOX17, SOX2, SOX5, SOX8, SPANXA1, SPRY4, SQSTM1, SRY, SULT1A1, SULT1E1, TBXT, TCL1A, TDRG1, TET1, TET2, TET3, TFDP3, TGFB1, TNF, TNFRSF8, TOP1, TOP2A, TP53, TP63,
TPD52, TPH1, TSPY1, UTF1, WDR77, WNT5A, XAF1, XIST, XRCC1, YBX2, ZBTB16
